Peripheral blood mononuclear cell (PBMC), Peripheral blood
Homo sapiens, CellMarker 2.0

Cell Ontology: CL:2000001
Papers: Scalable, multimodal profiling of chromatin accessibility, gene expression and protein levels in single cells. Nature biotechnology 2021 (PMID 34083792)
Tissue: Peripheral blood
Condition: normal

Marker genes (3):
- CD19 (CD19 molecule): experiment (PMID 34083792)
- CD4 (CD4 molecule): experiment (PMID 34083792)
- ITGAX (integrin subunit alpha X): experiment (PMID 34083792)
